Compounds and their targets, DrugCentral
Organism: Leishmania major

cianidanol: Dihydroorotate dehydrogenase (DHODH; pIC50 4.01; enzyme)
methotrexate: Bifunctional dihydrofolate reductase-thymidylate synthase (P07382; pKi 9.89; enzyme)
methotrexate: Pteridine reductase 1 (PTR1; pKi 7.41; enzyme)
pyrimethamine: Bifunctional dihydrofolate reductase-thymidylate synthase (P07382; pKi 6.602; enzyme)
pyrimethamine: Pteridine reductase 1 (PTR1; pIC50 4.87; enzyme)
pyrimethamine: Pteridine reductase 1 (PTR1; pIC50 4.87; enzyme)
riluzole: Pteridine reductase 1 (PTR1; pKi 5.4; enzyme)
triamterene: Pteridine reductase 1 (PTR1; pKi 5.47; enzyme)
trimethoprim: Bifunctional dihydrofolate reductase-thymidylate synthase (P07382; pKi 6.921; enzyme)
